TG(20:5(5Z,8Z,11Z,14Z,17Z)/20:1(11Z)/o-18:0)
Homo sapiens, Harmonizome dataset HMDB Metabolites of Enzymes

Link: http://www.hmdb.ca/metabolites/HMDB55732
Set type: metabolite
Association: protein-metabolite associations by manual literature curation
Measurement: association by literature curation

Genes (34):
- APOA1 (apolipoprotein A1)
- APOA4 (apolipoprotein A4)
- APOA5 (apolipoprotein A5)
- APOB (apolipoprotein B)
- APOC3 (apolipoprotein C3)
- APOE (apolipoprotein E)
- CD36 (CD36 molecule (CD36 blood group))
- CEL (carboxyl ester lipase)
- CES1 (carboxylesterase 1)
- CETP (cholesteryl ester transfer protein)
- CPT1A (carnitine palmitoyltransferase 1A)
- CPT1B (carnitine palmitoyltransferase 1B)
- CPT2 (carnitine palmitoyltransferase 2)
- DGAT1 (diacylglycerol O-acyltransferase 1)
- DGAT2 (diacylglycerol O-acyltransferase 2)
- LIPA (lipase A, lysosomal acid type)
- LIPC (lipase C, hepatic type)
- LIPE (lipase E, hormone sensitive type)
- LIPF (lipase F, gastric type)
- LIPG (lipase G, endothelial type)
- LPL (lipoprotein lipase)
- MGLL (monoglyceride lipase)
- MOGAT1 (monoacylglycerol O-acyltransferase 1)
- MOGAT2 (monoacylglycerol O-acyltransferase 2)
- MOGAT3 (monoacylglycerol O-acyltransferase 3)
- MTTP (microsomal triglyceride transfer protein)
- P4HB (prolyl 4-hydroxylase subunit beta)
- PLB1 (phospholipase B1)
- PNLIP (pancreatic lipase)
- PNLIPRP1 (pancreatic lipase related protein 1)
- PNLIPRP2 (pancreatic lipase related protein 2 (gene/pseudogene))
- PNPLA3 (patatin like domain 3, 1-acylglycerol-3-phosphate O-acyltransferase)
- PNPLA4 (patatin like domain 4, phospholipase and triacylglycerol lipase)
- SLC27A1 (solute carrier family 27 member 1)
